Disease: thyroid gland disease
Species: Rattus norvegicus
Database: Alliance of Genome Resources disease annotations
Description: An endocrine system disease that is located in the thyroid.
Identifier: DOID:50
Synonyms: Thyroid Disease; Thyroid Diseases
Parent terms: is a endocrine system disease
Child terms with annotated genes: goiter (70); hypothyroidism (136); hyperthyroxinemia (5); euthyroid sick syndrome (1); thyroiditis (33); hyperthyroidism (96); thyroid malformation (1); Thyroid Neoplasms (56)
Evidence codes: IEA electronic annotation; IEP expression pattern; IMP mutant phenotype

Associated genes (20):
- Map2k3 (mitogen activated protein kinase kinase 3): marker via orthology, IEA based on MAP2K3 (Hsa)
- Secisbp2 (SECIS binding protein 2): implicated via orthology, IEA based on SECISBP2 (Hsa)
- Tert (telomerase reverse transcriptase): implicated via orthology, IEA based on TERT (Hsa)
- Rap1gap (Rap1 GTPase-activating protein): marker via orthology, IEA based on RAP1GAP (Hsa)
- Sod2 (superoxide dismutase 2): implicated via orthology, IEA based on SOD2 (Hsa)
- Terc (telomerase RNA component): marker via orthology, IEA based on TERC (Hsa)
- Cdk1 (cyclin-dependent kinase 1): marker, IEP PMID:19298605
- Pten (phosphatase and tensin homolog): marker via orthology, IEA based on PTEN (Hsa) | implicated via orthology, IEA based on PTEN (Hsa)
- Habp2 (hyaluronan binding protein 2): implicated, IMP PMID:22715430
- Chi3l1 (chitinase 3 like 1): marker via orthology, IEA based on CHI3L1 (Hsa)
- Lama2 (laminin subunit alpha 2): marker, IEP PMID:10335943
- Golga5 (golgin A5): implicated via orthology, IEA based on GOLGA5 (Hsa)
- Cp (ceruloplasmin): marker, IEP PMID:19298605
- Dio1 (iodothyronine deiodinase 1): implicated via orthology, IEA based on DIO1 (Hsa)
- Minpp1 (multiple inositol-polyphosphate phosphatase 1): implicated via orthology, IEA based on MINPP1 (Hsa)
- Tg (thyroglobulin): implicated via orthology, IEA based on TG (Hsa)
- Cdkn1a (cyclin-dependent kinase inhibitor 1A): marker, IEP PMID:23890812
- Spp1 (secreted phosphoprotein 1): implicated via orthology, IEA based on SPP1 (Hsa)
- Braf (B-Raf proto-oncogene, serine/threonine kinase): implicated via orthology, IEA based on BRAF (Hsa)
- Rapgef3 (Rap guanine nucleotide exchange factor 3): marker via orthology, IEA based on RAPGEF3 (Hsa)

Further genes annotated to more specific terms (264):
Adipoq, Adrb2, Alad, Alb, Anxa1, Anxa2, Anxa5, Apoa1, Apoa2, Apoa5, Apoc3, Apoe, App, Aqp3, Arpc5, Arsa, Atm, Atp2a2, Atp5pd, Atp5po, Atp6v0c, Bad, Bank1, Bax, Bdh1,
Bdnf, Bglap, Brd4, Btnl2, C4a, C4b, Ca1, Cab39, Camk2n1, Casp3, Cat, Cav1, Cbx7, Ccl12, Ccl2, Ccnd1, Cd34, Cd40, Cd40lg, Cd93, Cdh1, Cdh16, Cdh5, Cdk5r1, Col1a2,
Col2a1, Cs, Ctla4, Ctnnb1, Ctsl, Cyp19a1, Cyp1a1, Dcx, Dicer1, Dio2, Dnmt1, Dpysl2, Duox1, Duox2, Duoxa2, Egr1, Elavl4, Emcn, Entpd1, Esr2, Ezh2, F7, Fas, Fkbp1b, Flt1,
Flt4, Fos, Foxe1, Foxi1, Foxp3, G6pd, Gata3, Gc, Gh1, Ghr, Gip, Gja1, Gjb1, Gjb2, Glis3, Gpx1, Grk3, Gsn, Gsr, Gstp1, H2-m10.6l, Hmox1, Hras, Hrasl1, Hsd3b1,
Hspd1, Hspd1l1, Icam1, Ifng, Igf1, Igf1r, Igfbp2, Igsf1, Il10, Il13, Il17a, Il18, Il1a, Il1b, Il1rn, Il2, Il23r, Il3, Il4, Il6, Il6r, Inhbb, Irs4, Itgb3, Iyd,
Kat6b, Kdr, Kif1a, Kmt2d, L1cam, Lef1, Lipc, Lrp2, Lta, Map1a, Map1b, Mapk1, Mapt, Mb, Mbl2, Mbp, Mcm7, Mir181b1, Mir21, Mir221, Mir222, Mobp, Mstn, mt-Atp6, mt-Cytb,
mt-Nd3, Mt3, Mthfr, Myc, Mycbp2, Myh6, Myh7, Ncam1, Ncoa1, Ncor1, Ndufa13, Ndufa13-ps1, Nefh, Nefl, Nefm, Ngf, Ngfr, Nkx2-1, Nkx2-5, Nos2, Nos3, Npy, Nr1d1, Nras, Nrgn,
Ogg1, Otof, Pam, Pax8, Pcna, Pcsk1, Phka1, Pitx2, Plau, Plod1, Plod2, Plod3, Pnpla3, Pomc, Pparg, Ppargc1a, Prkar1a, Prlr, Psmb9, Ptpn22, Ptprb, Reln, Ret, Robo4, Rrs1,
RT1-A1, RT1-A2, RT1-B, RT1-Ba, RT1-Bb, RT1-CE1, RT1-CE11, RT1-CE14, RT1-CE16, RT1-CE2, RT1-Da, RT1-Db1, RT1-Db2, RT1-M10-ps4, RT1-M2, RT1-S3, Runx2, Runx3, Rxrg, Serpina7, Serpine1, Shh, Slc25a16, Slc26a4, Slc26a5,
Slc26a7, Slc2a1, Slc34a1, Slc5a5, Slc9a1, Sod1, Srd5a1, Srgap1, Star, Stk11, Tbl1x, Tbx21, Tek, Thbd, Thra, Thrb, Timm44, Tlr3, Tnf, Tomm70, Tp53, Tpm3, Tpo, Trh, Trhr,
Tshb, Tshr, Ttr, Ubr1, Ucp2, Ucp3, Ugt1a1, Vdr, Vegfa, Vim, Wdr3, Wnt3a, Xrcc1, Zfat
